# night blindness

Organism: Homo sapiens
Source: Harmonizome dataset DISEASES Curated Gene-Disease Association Evidence Scores
Set type: disease
Association: gene-disease associations by integrating evidence from manual literature curation
Measurement: association by literature curation

Genes (13):
RHO, GRM6, NYX, TRPM1, GPR179, CACNA1F, SLC24A1, SAG, GRK1, PDE6B, CABP4, LRIT3, GNAT1
